HAND1 (heart and neural crest derivatives expressed 1)
Homo sapiens, ChEA3 tissue library, lymphatic

Content: genes co-expressed with the factor in samples of this tissue

Co-expressed genes (300):
CST4, KRT31, LACRT, LGALS7, NEUROG1, TRAV11, NTF4, SLC27A6, PRL, MT4, COL17A1, AIRE, KRT15, SPRR2G, GAST, CTD-2105E13.6, GKN1, CTSV, DSC3, KRT32, CCK, KRT71, LIPK, DSG3, KRT38,
RHPN1, KRT5, KRT17, DMRT2, KRT9, SPRR4, CSN2, KRT33B, HTR5A, CALML5, SCGB1D4, KRT10, KRTAP19-3, DSG1, CARD18, KRT79, AVP, KRTDAP, LGALS7B, FATE1, HS3ST6, MPPED1, SDR9C7, KRT1, IVL,
OTOR, S100A7, LCE2C, KRT27, DEFB4A, SPINK6, KRT16, SCGB2A2, CSH1, SPINK5, SERPINB12, DIPK1C, GIP, SERPINB13, KRT2, MUC15, WFDC5, LCE6A, SSU72L4, LORICRIN, RP11-366M4.6, S100A14, SCGB1C2, PDYN, KRT77,
LCE2B, KRT14, KRT6A, HELT, SFN, IGFL1, HSPE1P14, CLDN17, SBSN, ADAM23, URAD, RP11-432M8.17, SEMG1, SLC6A1, SPRR1B, TP63, KRT6C, IGKV2-19, TRIM43, KLK12, CSN1S1, PRAMEF5, KRT17P1, BSX, LCE1F,
KRT33A, SIGLEC21P, IGLV3-15, ASCL1, IGHV3-57, GPR87, LRRC30, CST2, SSU72L5, CCR9, KRTAP3-3, PRSS58, PRG2, CPVL, NPVF, AC138647.1, MYMK, PCNPP2, CNMD, SPRR2D, ITM2A, SCML1, CSH2, PLXDC1, KRT17P3,
SLC18A2, CTD-2224J9.4, ASCL3, TBATA, LCE2D, CABP5, DEFB118, LCE1A, KRT12, IGHVIII-13-1, UTF1, RP11-12L8.2, C11orf16, MLN, CTB-31N19.2, GAS2L1P1, EPX, RP11-120I21.3, RP11-492C2.1, CPA5, AADACL2, OLFM3, MPTX1, SIGLEC26P, PGLYRP4,
KRT17P2, EPHA1, GFRA4, IGKV2D-10, CLC, STMN3, GJB6, OR7E43P, TSC22D1, CHRNA4, SIX2, DEFB103A, AF146191.6, C22orf31, VMO1, CST11, LMO3, OR10R1P, KRT75, AC004911.2, PNMA8B, AC004231.7, DRD5, OR7E121P, INTS1,
PRG3, RP11-812E19.13, RP1-43O17.2, OR10AC1, C20orf141, HES3, RP3-491M17.1, PKP1, RP11-75A5.1, EPHB6, VN1R28P, CRYGN, PAX1, RP11-539D10.1, SCGB1D1, RNASEH2CP1, MAPK4, KRTAP13-4, CST8, DEFA5, KLRG2, RP11-767C6.1, AIF1, RP3-358H7.1, RP11-68D16.1,
RP11-451H23.2, RP11-216P16.6, FOXI1, LCE2A, RP11-191H23.1, HSPD1P14, DRD1, RP11-321E2.6, FTH1P14, RP1-20N18.10, ENPP3, MRPL50P1, NKAIN4, TOMM22P2, RP11-167P23.2, LCE3E, CTC-518B2.8, IGHV3-25, NEUROD6, RPSAP34, AC073072.6, PRKCG, GUCA1C, NDFIP1, CTD-2022H16.1,
IGLV8OR8-1, FGF6, KRT125P, CD4, AC016908.1, LACTBL1, RP11-1223D19.6, NPS, NUCB2, U66059.29, DUSP26, CLEC2L, MMP26, RP11-216M21.4, AC090283.3, TGM1, CYMP, FKBP4P8, PSMB11, IL17REL, RP1-127L4.10, NXPH2, LALBA, LRCH4, SLC25A1P4,
RP11-44N17.2, GLUL, ASCL4, USP20, SPANXN3, AMELY, RP5-860F19.8, KRT28, RP11-556I14.3, LLNLF-191E4.2, IL38, MTND1P24, CEACAM18, SPRR2E, TRIM51FP, LL22NC03-88E1.18, KRTAP3-2, RP1-139D8.6, MLLT10P2, FSHB, RP11-529A4.12, RP13-34L8.7, AC012671.2, CRIPTO, RP11-316M21.9,
SECTM1, DCC, DBX1, KRT8P38, SLC17A8, TRAPPC2P2, RP11-88I21.1, RP11-812E19.14, RP11-580J4.1, EDDM3B, CFC1, CYP2C61P, COL27A1, RARRES2P11, NELL1, GTF2IP22, CNOT12, PGGHG, CTD-3187F8.12, CYP3A4, FOXN1, RP11-217F16.1, GARIN5B, NPY4R, RP11-203F10.1
